# ETAZOLATE

Organism: Homo sapiens
Source: DGIdb

Targets (16):
- GABRB3 (gamma-aminobutyric acid type A receptor subunit beta3): positive modulator; ChEMBL
- CREBBP (CREB binding lysine acetyltransferase): DTC
- EHMT2 (euchromatic histone lysine methyltransferase 2): DTC
- CYP1A2 (cytochrome P450 family 1 subfamily A member 2): DTC
- GABRG3 (gamma-aminobutyric acid type A receptor subunit gamma3): TTD
- GABRE (gamma-aminobutyric acid type A receptor subunit epsilon): TdgClinicalTrial
- GABRA2 (gamma-aminobutyric acid type A receptor subunit alpha2): TdgClinicalTrial
- PDE4D (phosphodiesterase 4D): TdgClinicalTrial
- GABRG1 (gamma-aminobutyric acid type A receptor subunit gamma1): TdgClinicalTrial
- GABRB1 (gamma-aminobutyric acid type A receptor subunit beta1): TdgClinicalTrial
- CYP3A4 (cytochrome P450 family 3 subfamily A member 4): DTC
- PDE4C (phosphodiesterase 4C): TdgClinicalTrial
- GABRA3 (gamma-aminobutyric acid type A receptor subunit alpha3): TdgClinicalTrial
- PDE4A (phosphodiesterase 4A): TdgClinicalTrial
- PDE4B (phosphodiesterase 4B): TdgClinicalTrial
- GABRB2 (gamma-aminobutyric acid type A receptor subunit beta2): TdgClinicalTrial
